Organism: Homo sapiens
Source: Rat Genome Database disease ontology annotations
Evidence codes: IAGP association of genotype and phenotype

Genes annotated directly (1):
- CTNNA3 (catenin alpha 3): IAGP from ClinVar; IAGP from OMIM; IAGP from ClinVar PMID:16199547; 10 more

Disease: arrhythmogenic right ventricular dysplasia 13
An arrhythmogenic right ventricular dysplasia that has material basis in heterozygous mutation in the CTNNA3 gene on chromosome 10q21.
Identifier: DOID:0110084
Synonyms: arrhythmogenic right ventricular cardiomyopathy 13; ARVC13; ARVD13; familial arrhythmogenic right ventricular dysplasia 13
Parent terms: is a arrhythmogenic right ventricular cardiomyopathy; is a autosomal dominant disease
